Swyer syndrome
Homo sapiens, Enrichr library Rare Diseases AutoRIF Gene Lists

Set type: genes associated with a disease
Resource: https://amp.pharm.mssm.edu/geneshot/

Genes (195):
DOCK8, PORCN, CGA, CISH, TAT, CD68, DAAM2, SUPT3H, TCF3, EGR1, MED6, ORC4, PCNA, SOX17, KDM5C, KPNB1, SUN2, SOX3, HSD3B2, FH, SCT, CD99, FLNB, ACD, NPHS2,
ATRX, WTAP, LCT, INSL3, TP53, SMARCA4, DCC, KCNJ2, GADD45G, MOCS1, LRP4, GADD45B, NES, WT1, CD34, KMT2A, PRKX, SOX10, CYP11A1, PDGFA, HES3, SMS, RB1, PAM, MAP3K1,
PRKACG, GATA4, TG, AKR1C2, PRY, REN, PIP5K1B, GPC3, PRKY, MOS, POR, SRA1, XG, TFRC, TRH, PRC1, PGP, RXFP2, ENTREP1, HLA-A, TSPY1, FOXL2, CAMK1D, CYP17A1, SOX2,
CTAG1B, PKHD1, SOX1, SF1, ZFPM2, TYR, BRAF, TSPYL1, FGFR2, SHBG, RHOA, F2, POLE, GHR, TRIO, DMRT2, CDY1, C3, CBX2, C2orf80, SRD5A2, AMELX, STAR, RAC1, STS,
FMR1, GPI, TBX2, ZFY, NANOG, KANK1, CCNB1, AFP, SHOX, LHCGR, PALM, DMRT1, KIT, PRKAR1A, ANG, SMARCA2, SRY, SRL, HP, RBMY1A1, MAL, NRROS, BCR, DHH, TF,
PDGFRA, SRI, ALPP, PRL, TFAP2C, ANGPTL2, PIP, PGD, AMH, GAL, SOX9, CAST, MSH2, POU5F1, RSPO1, LHX9, MARS1, BPY2, RET, PGC, FGF9, TFAP2A, GADD45A, SP1, CEACAM5,
ATR, ATM, KDM4C, CD19, NR5A1, AGA, VWF, BRCA1, MAGEA4, CTNNB1, GK, FANCA, TES, IGFBP3, C2, PARVA, XKRY, MAPK14, CDK1, AMELY, TLE5, SALL4, HSD17B3, DMRT3, POMC,
CYP51A1, CYP21A2, AIP, HMGN1, KITLG, SMARCA1, MAMLD1, IDE, AMHR2, USP9Y, MAP3K4, KCNJ16, CD4, NR0B1, CYP19A1, TASL, PTER, WNT4, UTY, BOC
